enlarged lumbar vertebrae
Mus musculus, Mouse Genome Informatics, Mammalian Phenotype annotations of single-gene genotypes

increased size of any or all of the six bony segments of the spine located anterior to the sacral vertebrae and posterior to the thoracic vertebrae

Identifier: MP:0004707
Synonyms: increased lumbar vertebra size
Parent terms: is a abnormal lumbar vertebrae morphology

Genes whose perturbation gives this phenotype (1):
- Fbn1 (fibrillin 1): Fbn1<Tsk>/Fbn1<+> PMID:176891
